# BL1098 (DYRK3)

Organism: Homo sapiens
Source: Harmonizome dataset NURSA Protein Complexes
Set type: protein complex
Association: protein-protein complex associations by identification of protein in complex recovered using IP-MS
Measurement: protein complex by immuno-precipitation followed by mass spectrometry

Genes (138):
ACTB, ACTC1, AIMP1, ANAPC1, ANAPC2, ANAPC5, ANAPC7, ANLN, ASAP2, ATE1, ATP10B, CCDC25, CCR3, CDC16, CDC27, CHD6, CKAP5, CLINT1, CLTC, CNOT1, CNOT11, COQ6, COX4I1, CPSF3, DARS1,
DCD, DDB1, DDX39A, DDX5, DIDO1, DNM2, DSG1, DSP, EEF1A1, EEF1A2, EEF1G, EIF4A2, EIF4A3, EIF4E1B, EIF4ENIF1, EPRS1, FASN, FBXW2, FHL3, FLNA, FUBP1, FZR1, GAPDH, GATAD2A, GTF2I,
H2AZ2, HNRNPK, HNRNPU, HSP90AA1, HSP90AB1, HSPA1A, HSPA1B, HSPA1L, HSPA4, HSPA5, HSPA6, HSPA8, HSPB1, IARS1, KARS1, KIF2A, KPNB1, LARS1, LDHA, LMNA, MAD1L1, MAP2K2, MARS1, MATR3, MDM4,
MYL12B, NFAT5, NID1, NPM1, NUCLEOLIN, NUMA1, OVOL1, PARP1, PBRM1, PCBP1, PCBP2, PCMT1, PDS5A, POLDIP3, PRDX1, PSMB6, PSMC6, PSME3, PTBP1, R3HDML, RAB37, RACGAP1, RAD50, RARS1, RBBP4,
RFC3, RFC4, RFC5, RIF1, RNF146, RPA2, RPL11, RPL12, RPLP0, RPLP2, RPS16, RPS4X, RUVBL1, RUVBL2, SEMA3F, SEPTIN2, SEPTIN9, SHTN1, SMARCAD1, SNRPA1, TANC1, TARDBP, TARS1, THEMIS, TOP2A,
TPR, TRIP13, TUBA1B, TUBA1C, TUBA3E, TUBA4A, TUBB, TUBB3, TUBB4B, TXLNG, TXN, VIM, WDR76
